Organism: Drosophila melanogaster
Source: TFLink, small- and large-scale evidence

Targets (14):
grh, Prosap, tun, e(r), fng, CG8249, repo, CG11882, ttk, Pglym78, sens-2, vg, rdgA, ham

Transcription factor: insv (insensitive)
